Transcription factor: FOXC1 (forkhead box C1)
Species: Homo sapiens
Database: ChEA3 tissue library, prostate
Content: genes co-expressed with the factor in samples of this tissue

Co-expressed genes (300):
PXDC1, ARHGAP31, FGF1, TGFB1, EYA4, RIPOR1, SCARA3, ADIRF, MEF2C, NAV2, PLEKHA2, CDC42EP3, TENM3, POLM, EVA1C, TRIOBP, CD68, SNCAIP, ABI3BP, RASGRF2, PLEKHM1, AC243587.1, HMGN2P5, SRGN, HLA-E,
ERAP1, SSPN, WWTR1, H2BC18, TRBV10-3, RBM19, MUC7, FAM153A, TRBVA, PRICKLE2, H2BC7, MYL9, MYADM, SLC24A3, TRIM38, FOSL1, HOXA9, CSPG4, SLC12A4, DUOX1, LGALS9, DENND2B, SLC45A4, SYNM, SH3BP5,
EPB41L2, IGFBP7, GNG2, TPTEP1, FAM153B, GABRP, SEC14L1, SRD5A2, SERTM2, IER5L, ZNF629, TEAD3, CASP1, PDPR, SH2B3, EYA2, MROH3P, CCDC146, FOXA2, TRBV24-1, MRTFA, GABARAPL1, FHL2, GSN, SDHAP1,
HCG4P7, ISL1, FGFR2, YPEL3, HLA-J, TRBV2, CTD-2557P19.4, TRBJ1-2, RTL8B, TINCR, LMOD1, ITPRIPL2, SLIT3, TRBV10-1, ZFP36L1, PPP1R13L, IGF2BP2, SMURF1, REXO1L2P, KANK1, GLI3, CIBAR1, FOXC2, MTURN, EGFLAM,
RBMS1, TASOR, KIAA1549L, RBPMS, BHLHE40, SFRP1, CDC27P1, INPP1, STOM, HOXB2, MEIS1, MAPKBP1, GABRE, SLC8B1, ANKRD6, IER2, RP11-574K11.31, CD99P1, XYLT1, MAMDC2, MCC, LILRP2, GLIPR1, ZFP91-CNTF, TRBV5-7,
DSTNP1, SCGB3A2, CHMP4A, OXTR, POLR1HASP, EPAS1, LARP6, GORASP2, COL27A1, MCAM, AOX1, FXYD2, NPAS2, ROBO4, NUP214, SUGT1, ZEB1, AC018804.6, PHACTR3, RUNX2, FGFR1, HOXA7, EYA1, FBXO32, ZFP36L2,
MMRN2, BDKRB2, NGFR, IL4R, PIM1, TRPC4, PDLIM4, LHFPL6, ADGRE1, OSBPL2, NRP2, GBGT1, OR2A9P, PRKG1, JAZF1, EVX1, ZSWIM4, CD59, NTN4, SIGLEC12, ARHGAP23, A4GALT, VPS11, ITGA9, RUNX1T1,
NDRG2, CAPN3, EMP2, GRAMD2B, SLC71A3P, DGKA, C11orf96, ABCB1, RNF217, SLC8A1, SIX1, PGA4, KSR1, TRBV5-6, SMTN, APOL1, AGAP5, DUSP5, TRIL, SLC22A4, KIZ, GPS2, AGAP1, RP11-174O3.3, FBLN1,
MRC2, TIMP3, TRBJ1-1, HMCN2, AF011889.5, DTX4, FAM120B, CDC42EP1, TFAP2A, PML, ZNF154, RP11-486O13.5, KDR, LTBP2, KRT18P4, PCDHGC3, RNASE4, ZFHX4, PHF1, GANC, UHRF2P1, RRN3P1, RP11-17M15.2, HCAR2, PLA2R1,
KIAA0040, LILRA4, VEPH1, SUN5, HSPB8, KCNMB1, NOL4L, TAP1, CTC-295J13.3, DLL1, CYP4F24P, SIK3, FER1L5, RAI2, CICP4, MATN2, P2RY8, EIF4ENIF1, ADAD2, HCG22, ASXL3, FLNC, B3GNT7, GPATCH8, LAMA4,
TRBV8-2, RIOX1, BTBD3, TPST2, HMBOX1, HLA-H, SNX33, CYP4F12, APOL6, JUNB, LPAR6, PLBD1, ZNF839P1, ZKSCAN8, SLC9A9, ARHGEF15, STING1, MAX, HOXB4, NRG2, SPINK7, HCAR3, MICE, PPP1R18, NAA60,
CTD-2207L17.1, BNC2, NEXN, JMJD1C, STAT6, GADD45B, LGR5, PPP1R15A, TRBV9, NR2E3, SOCS3, SIRPA, ADCY10P1, MAP3K4, TRBV12-4, SASH3, MRGPRF, TRMT44, PLIN4, SIGLEC9, TBC1D2B, SYNPO, LAT, NR2F1, TTC23
